gamma-tubulin binding
Homo sapiens, Harmonizome dataset GO Molecular Function Annotations 2023

Interacting selectively and non-covalently with the microtubule constituent protein gamma-tubulin. (Gene Ontology, GO_0043015)

Link: http://amigo.geneontology.org/amigo/term/GO:0043015
Set type: molecular function
Association: gene-molecular function associations from curated gene annotations
Measurement: association by literature curation

Genes (30):
NEDD1, WASH2P, CPAP, B9D2, CIMAP3, BLOC1S2, CDK5RAP2, DDX3X, BRSK1, TUBGCP2, TUBGCP6, WASHC1, GIT1, RAB11FIP5, WIPF3, WASH6P, NDRG1, RACGAP1, ARHGEF7, TUBGCP5, WASH4P, PAK1, TUBGCP4, BRCA2, TUBGCP3,
WASH3P, DIXDC1, OFD1, RAD51D, MARK4
